Relations of Homo sapiens MCCC1 in MSigDB transcription factor motif sets, through Pathway Commons

MCCC1 has its expression controlled by FOXO4.